Organism: Homo sapiens
Source: Harmonizome dataset GO Biological Process Annotations 2015
Set type: biological process

Genes (22):
BLM BTLA CBLB CCR2 CD28 CD3E CD55 CD80 EBI3 HLA-E IL12B IL18 IL23A IRF1 ITCH RIPK2 SYK TNFRSF14 TNFSF4 VSIR XCL1 ZAP70

Gene list: regulation of alpha-beta t cell proliferation
Any process that modulates the frequency, rate or extent of alpha-beta T cell proliferation. (Gene Ontology, GO_0046640)
Link: http://amigo.geneontology.org/amigo/term/GO:0046640
